Organism: Homo sapiens
Source: Enrichr library Rummagene transcription factors
Set type: gene sets mined from supplementary tables of open-access papers
Resource: https://rummagene.com/

Genes (398):
B3GNT6, TOP3A, PDPK1, E2F8, PSG1, MMP11, TECPR1, GALNT6, SHISA4, CDS1, PCDHB13, ABCA9, CDC42SE1, RASD1, CCDC125, LRG1, ZYG11B, FAM76A, RP2, OR52N2, DDX20, STPG1, KITLG, EZH1, DAGLB,
CRYAA, FTO, SSH1, NLRP3, GSDMA, PSG8, GAPDH, ABHD13, E2F1, HRK, MYBL2, POLR1B, KSR2, PCDHB6, CELF6, CCDC80, FJX1, PTX4, UNKL, KCTD7, PIP5K1A, SORBS2, SBK1, CDH6, EFHD1,
NUDT4, ETV4, NOMO2, TRA2A, MAPK8IP1, AP2B1, ARMC9, SLC15A3, SLC27A2, ZNF880, SZRD1, NEXN, CEACAM5, RAD54L2, BCL2L11, PTAFR, RNF166, PCDHB9, CFAP210, PSG4, MYO3B, SATB1, RNF215, CRTC1, TMEM87B,
GPR84, CP, NRN1, UQCRH, NRSN2, RTKN2, DNAH1, CEACAM7, ALMS1, BBX, MAP3K7CL, PCYOX1L, SULT4A1, TUBB2B, MAP1B, TSPAN1, SP8, LRRC75A, ZNF275, RIMS4, LRRFIP1, UAP1, ZNF503, PCSK5, GPRC5B,
SDR16C5, RAET1L, CNP, F12, STRIP2, SYT17, IMPACT, PGA3, LIMK2, XTBD1, RICTOR, RPS9, SLFN13, PGF, MIA, PCDHB8, DNAJC3, KRT15, FLVCR1, NPW, TRMT2A, PSG9, CEACAM3, KRT33A, RAET1G,
TMEM198, KLF6, ZC3H11A, NFIC, XRCC2, LMOD3, ACKR5, PABPC3, RASGRP2, LDHAL6A, ZNF740, FADS3, PSG7, PCDH17, CDK5, SLA, HAUS5, ADIPOQ, NEIL2, LRRCC1, TNRC18, GRAP, CLEC4A, RASD2, PLK3,
HIP1R, FGFR1, COL9A2, ARRDC1, LEPROT, DSCC1, CEACAM6, SERPINC1, WDHD1, OSBP2, USP45, PABPC1, HGSNAT, PSG6, CERS5, VPS4A, AIM2, LDHAL6B, OR2T33, LDAF1, SHOX2, ERBB3, OLFM1, ITGBL1, HSPB8,
MLC1, IP6K3, USP40, TGFB3, CPM, ZNF689, IPPK, ARHGAP35, LATS2, PACRGL, LRRC71, MX2, NMNAT1, PGA5, IFT172, APBB2, GM2A, FBXO9, ATP8B1, PGA4, FCN1, MCMDC2, HAUS6, CEP68, FKBP14,
TEKT1, PDGFA, PITPNC1, DLST, ALK, ANK2, PPIB, SLC67A2, CRYAB, ATP9A, SPATA32, OR2T8, VWA5A, TRMT2B, DLEC1, SOX8, TAS2R39, CEACAM1, SOAT2, CCDC47, KCNH6, CEACAM21, SLC43A1, BCAN, LPCAT4,
CLMP, KLC3, HCST, SHROOM4, AP1G2, GCM1, PAQR5, ISG20, FCN2, MCOLN1, SLITRK2, SCIN, MLLT3, CLEC4E, LLGL1, DHDH, AAK1, NR1D1, NDNF, ZNF397, BRD3, CD74, COL8A1, DTL, TEX261,
RORA, PRSS55, CREBRF, VNN1, SGSM1, OR2T12, DZANK1, COPG2, NMI, TEX19, HSPE1, ARHGAP9, UBN1, CACUL1, EVPL, ATR, RHOV, FAM20A, MKX, TCAF1, QTGAL, RBBP8NL, ZC3H7B, DENND5B, SHBG,
PCYOX1, RWDD2B, KIAA0408, OR51S1, CFAP74, PSMG3, SEPSECS, ZNF483, SEMA3E, TNFRSF11A, INSR, MLXIPL, EEF1A2, TNFRSF14, TNFSF9, PHKG1, SMIM8, DLX2, HBZ, ARHGAP15, NT5DC2, RPTOR, OGN, CENPP, CGA,
LAMA4, MX1, PSG3, COG1, SNX12, RNF122, EP300, GRIN2C, FICD, INCENP, NUTF2, B4GALT2, RFX4, MEX3A, DST, RASAL2, FAM3C, PCDHB10, DMD, FANCA, XPNPEP3, MYH13, ACBD5, SRGAP1, PPID,
WDR73, MAP9, RHOBTB3, CEP76, TRIM46, IL1B, LCORL, ERGIC1, ZNF148, RCN3, POLQ, NIPAL1, ENDOU, NOMO3, POU6F1, AKAP9, PITPNB, PKIB, MFAP4, L2HGDH, AP5B1, PGM2L1, ZDHHC14, FSTL4, HDAC5,
NES, SPEF1, PDPK2P, MAGT1, SFXN2, MTF2, LRRC8E, RHOQ, SLC5A12, SLITRK5, FOSL2, BRSK2, CEACAM4, FOXC1, GRAPL, DCN, RAB17, SLC35E4, LOXL4, ADAMTS4, NOMO1, TTC17, TMEM186, LIMCH1, GAS1,
ZC3H11B, IFNB1, SLFN11, RASEF, ZNF827, TMIE, CHST13, KIF20A, RAET1E, LGALS1, RSAD2, TREML1, STK16, SLC9A4, CRHR2, TLR3, UQCRHL, BSPRY, IVL, TSLIG3C, TBC1D22B, GPR156, ANKRD1

Set: PMC10158025-ijbsv19p2081s6.xlsx-SupTable5-ZBTB20 ZBTB20
Study: PMC10158025
